Organism: Sus scrofa
Source: Gene Ontology annotations
Aspect: molecular function
Evidence codes: IBA biological aspect of ancestor; IEA electronic annotation

Genes annotated directly (1):
- ASNS: enables, IEA; IBA

GO term: asparagine synthase (glutamine-hydrolyzing) activity
Catalysis of the reaction: ATP + L-aspartate + L-glutamine = AMP + diphosphate + L-asparagine + L-glutamate.
Identifier: GO:0004066
Parent terms: is a carbon-nitrogen ligase activity, with glutamine as amido-N-donor
